Breast_Sgroi99_16genes
Homo sapiens, GeneSigDB

Table 1 Representative list of differentially expressed genes and their involvement in breast and/or other cancers a GB  gene bank accession number.  b Fold change represents genes differentially overexpressed (positive numbers) and underexpressed (negative numbers) in invasive or metastatic carcinoma cells relative to normal epithelial cell gene expression.

Tissue: Breast
Study organism: Human
Platform: Custom cDNA Array
Source paper: PMID 10582678, Table11

Genes (11):
- APOD (apolipoprotein D)
- BRCA1 (BRCA1 DNA repair associated)
- CCL5 (C-C motif chemokine ligand 5)
- COMP (cartilage oligomeric matrix protein)
- ENTPD1 (ectonucleoside triphosphate diphosphohydrolase 1)
- F3 (coagulation factor III, tissue factor)
- GRK2 (G protein-coupled receptor kinase 2)
- HCFC1R1 (host cell factor C1 regulator 1)
- SMARCD2 (SWI/SNF related BAF chromatin remodeling complex subunit D2)
- TP53BP2 (tumor protein p53 binding protein 2)
- UBE2M (ubiquitin conjugating enzyme E2 M)
